Organism: Homo sapiens
Source: Biocyc, Enrichment Map gene sets

Genes (12):
- GALE (UDP-galactose-4-epimerase)
- GCK (glucokinase)
- GNPDA1 (glucosamine-6-phosphate deaminase 1)
- GNPDA2 (glucosamine-6-phosphate deaminase 2)
- GNPNAT1 (glucosamine-phosphate N-acetyltransferase 1)
- GPI (glucose-6-phosphate isomerase)
- HK1 (hexokinase 1)
- HK2 (hexokinase 2)
- HK3 (hexokinase 3)
- HKDC1 (hexokinase domain containing 1)
- PGM3 (phosphoglucomutase 3)
- UAP1 (UDP-N-acetylglucosamine pyrophosphorylase 1)

Pathway: UDP-N-acetyl-D-galactosamine biosynthesis II
Identifier: PWY-5514
